positive regulation of metanephric mesenchymal cell migration by platelet-derived growth factor receptor-beta signaling pathway (GO:0035793)
Homo sapiens, miEAA, GO Annotations indirect mature

microRNAs (90):
hsa-let-7a-5p, hsa-let-7b-5p, hsa-let-7c-5p, hsa-let-7d-5p, hsa-let-7e-5p, hsa-let-7f-5p, hsa-let-7g-5p, hsa-let-7i-5p, hsa-miR-106a-5p, hsa-miR-106b-5p, hsa-miR-130b-5p, hsa-miR-143-3p, hsa-miR-146b-3p, hsa-miR-17-5p, hsa-miR-184, hsa-miR-1909-3p, hsa-miR-203a-5p, hsa-miR-20a-5p, hsa-miR-20b-5p, hsa-miR-221-3p, hsa-miR-224-5p, hsa-miR-24-3p, hsa-miR-26b-5p, hsa-miR-29a-3p, hsa-miR-29b-3p,
hsa-miR-29c-3p, hsa-miR-30b-5p, hsa-miR-3122, hsa-miR-3125, hsa-miR-3153, hsa-miR-3179, hsa-miR-3202, hsa-miR-34a-5p, hsa-miR-34c-5p, hsa-miR-363-5p, hsa-miR-3689d, hsa-miR-3916, hsa-miR-3927-3p, hsa-miR-4436a, hsa-miR-4451, hsa-miR-4458, hsa-miR-4500, hsa-miR-4533, hsa-miR-4640-5p, hsa-miR-4716-3p, hsa-miR-4726-5p, hsa-miR-4747-5p, hsa-miR-4753-3p, hsa-miR-4768-5p, hsa-miR-4770,
hsa-miR-488-3p, hsa-miR-5000-3p, hsa-miR-514a-3p, hsa-miR-514b-3p, hsa-miR-5196-5p, hsa-miR-519a-3p, hsa-miR-519b-3p, hsa-miR-519c-3p, hsa-miR-519d-3p, hsa-miR-526b-3p, hsa-miR-5681a, hsa-miR-6079, hsa-miR-6088, hsa-miR-6132, hsa-miR-625-5p, hsa-miR-6722-3p, hsa-miR-6730-5p, hsa-miR-6733-5p, hsa-miR-6739-5p, hsa-miR-6745, hsa-miR-6758-5p, hsa-miR-6794-5p, hsa-miR-6809-3p, hsa-miR-6817-3p, hsa-miR-6831-5p,
hsa-miR-6832-5p, hsa-miR-6833-3p, hsa-miR-6836-5p, hsa-miR-6851-5p, hsa-miR-6856-5p, hsa-miR-6859-5p, hsa-miR-6873-3p, hsa-miR-6880-5p, hsa-miR-6895-5p, hsa-miR-7110-3p, hsa-miR-767-5p, hsa-miR-7847-3p, hsa-miR-9-5p, hsa-miR-93-5p, hsa-miR-98-5p
